# pantothenate transmembrane transport

Organism: Mus musculus
Source: Gene Ontology annotations
Aspect: biological process
Evidence codes: IBA biological aspect of ancestor; IEA electronic annotation; IMP mutant phenotype; ISO sequence orthology; ISS sequence or structural similarity

The process in which pantothenate is transported across a membrane. Pantothenate is the anion of pantothenic acid, the amide of beta-alanine and pantoic acid; it is a B complex vitamin that is a constituent of coenzyme A and is distributed ubiquitously in foods.

Genes annotated directly (1):
- Slc5a6 (solute carrier family 5 (sodium-dependent vitamin transporter), member 6): involved in, IMP PMID:23104561; ISS; IBA; ISO; 1 more

Identifier: GO:0015887
Synonyms: pantothenate membrane transport; pantothenate transport; vitamin B5 transport
Parent terms: is a monocarboxylic acid transport; is a vitamin transmembrane transport; is a modified amino acid transport; is a carboxylic acid transmembrane transport
